GO term: positive regulation of extrinsic apoptotic signaling pathway in absence of ligand
Species: Homo sapiens
Database: Gene Ontology annotations
Description: Any process that activates or increases the frequency, rate or extent of extrinsic apoptotic signaling pathway in absence of ligand.
Identifier: GO:2001241
Synonyms: positive regulation of extrinsic apoptotic signalling pathway in absence of ligand
Parent terms: is a positive regulation of extrinsic apoptotic signaling pathway; is a regulation of extrinsic apoptotic signaling pathway in absence of ligand
Regulates: positively regulates extrinsic apoptotic signaling pathway in absence of ligand
Aspect: biological process
Evidence codes: IDA direct assay; IMP mutant phenotype; TAS traceable author statement

Genes annotated directly (4):
- HTRA2 (HtrA serine peptidase 2): involved in, IMP PMID:20125124
- INHBA (inhibin subunit beta A): involved in, IDA PMID:8267637
- PPP2R1B (protein phosphatase 2 scaffold subunit Abeta): involved in, IMP (has input DAPK3) PMID:21172653
- RET (ret proto-oncogene): involved in, IMP PMID:10921886; TAS PMID:21357690
